Relations of Homo sapiens FAU in curated interaction databases, through Pathway Commons

FAU interacts with ACE2 (BioGRID) [PMID 36057605]; ADPRS (HPRD) [PMID 12334]; AHSA1 (BioGRID) [PMID 26693507]; ALDH1A1 (HPRD) [PMID 12334]; ALYREF (IntAct/BioGRID) [PMID 27173435]; ANKRD18A (IntAct/BioGRID) [PMID 30021884]; ATG16L1 (BioGRID) [PMID 30196744]; BAP1 (BioGRID) [PMID 35446349]; BOP1 (BioGRID) [PMID 33961781]; BRCA1 (BioGRID) [PMID 26831064]; BRD2 (BioGRID) [PMID 31753913]; BRD3 (BioGRID) [PMID 31753913]; BYSL (BioGRID) [PMID 22863883, 35271311]; C1QBP (BioGRID) [PMID 32877691]; CAND1 (IntAct/BioGRID) [PMID 21145461]; CAPZB (BioGRID) [PMID 35271311]; CCAT1 (BioGRID) [PMID 34431227]; CCNF (BioGRID) [PMID 33729478, 36114006]; CD81 (BioGRID) [PMID 23463506]; CHMP4C (BioGRID) [PMID 31586073]; CLNS1A (BioGRID) [PMID 35271311]; COPS5 (IntAct/BioGRID) [PMID 21145461]; COPS6 (IntAct/BioGRID/HPRD) [PMID 16169070]; CUL1 (IntAct/BioGRID) [PMID 21145461]; CUL3 (IntAct/BioGRID) [PMID 21145461].
FAU interacts with CYLD (BioGRID) [PMID 27591049]; DDRGK1 (BioGRID) [PMID 32807901]; DDX21 (BioGRID) [PMID 35271311]; DDX24 (BioGRID) [PMID 35864588]; DDX31 (BioGRID) [PMID 33961781]; DKC1 (BioGRID) [PMID 33961781]; DOT1L (BioGRID) [PMID 35850772]; DRG1 (BioGRID) [PMID 35271311]; DYNLL1 (BioGRID) [PMID 22863883]; DYNLL2 (BioGRID) [PMID 24981860]; E2F4 (BioGRID) [PMID 35253629]; EFTUD2 (BioGRID) [PMID 28515276]; EIF1B (IntAct) [PMID 17353931]; EIF2S2 (BioGRID) [PMID 27082860]; EIF3A (BioGRID) [PMID 27082860]; EIF3B (BioGRID) [PMID 35271311]; EIF3E (IntAct/BioGRID) [PMID 26496610]; ELAVL4 (BioGRID) [PMID 33961781]; EPHA1 (IntAct/BioGRID) [PMID 35384245]; EZH2 (BioGRID) [PMID 36517590]; FHIP2A (IntAct) [PMID 34882091]; FHIP2B (IntAct) [PMID 34882091]; FMR1 (IntAct) [PMID 32525608]; FN1 (IntAct/BioGRID) [PMID 19738201]; FZR1 (BioGRID) [PMID 33306668].
FAU interacts with G3BP1 (BioGRID) [PMID 22863883]; G3BP2 (BioGRID) [PMID 35271311]; GABARAP (IntAct) [PMID 20562859]; GABARAPL2 (IntAct) [PMID 20562859]; GNL1 (IntAct/BioGRID) [PMID 30021884]; GRB2 (IntAct/BioGRID) [PMID 21706016]; GSPT1 (BioGRID) [PMID 35271311]; H1-1 (BioGRID) [PMID 33961781]; H1-6 (BioGRID) [PMID 33961781]; H2AZ1 (IntAct/BioGRID) [PMID 30021884]; H4C1 (BioGRID) [PMID 30804502]; H4C11 (BioGRID) [PMID 30804502]; H4C12 (BioGRID) [PMID 30804502]; H4C13 (BioGRID) [PMID 30804502]; H4C14 (BioGRID) [PMID 30804502]; H4C15 (BioGRID) [PMID 30804502]; H4C16 (BioGRID) [PMID 30804502]; H4C2 (BioGRID) [PMID 30804502]; H4C3 (BioGRID) [PMID 30804502]; H4C4 (BioGRID) [PMID 30804502]; H4C5 (BioGRID) [PMID 30804502]; H4C6 (BioGRID) [PMID 30804502]; H4C8 (BioGRID) [PMID 30804502]; H4C9 (BioGRID) [PMID 30804502]; HDAC4 (BioGRID) [PMID 27684187].
FAU interacts with HDAC6 (BioGRID) [PMID 35676659]; HDLBP (BioGRID) [PMID 22863883]; HEY1 (BioGRID) [PMID 27129302]; HMGB2 (BioGRID) [PMID 35271311]; HOOK2 (IntAct) [PMID 34882091]; HSPA1A (BioGRID) [PMID 32687490]; HSPA1B (BioGRID) [PMID 32687490]; HSPA5 (BioGRID) [PMID 36042349]; HSPA7 (BioGRID) [PMID 32687490]; ICAM1 (BioGRID) [PMID 23463506]; IGSF8 (BioGRID) [PMID 23463506]; IL7R (BioGRID) [PMID 23151878]; IRF2 (IntAct/BioGRID) [PMID 30833792]; ITFG1 (BioGRID) [PMID 25437307]; JUN (IntAct) [PMID 25609649]; KLF12 (IntAct/BioGRID) [PMID 35140242]; KLF3 (IntAct/BioGRID) [PMID 35140242]; KLF4 (IntAct/BioGRID) [PMID 35140242]; KLK6 (IntAct) [PMID 32814053]; LARP7 (BioGRID) [PMID 29845934]; LIN28A (IntAct) [PMID 34816099]; LYAR (IntAct) [PMID 17353931]; MAFB (BioGRID) [PMID 31822558]; MAP3K14 (IntAct) [PMID 14743216]; MAPRE1 (BioGRID) [PMID 35271311].
FAU interacts with MAPT (IntAct) [PMID 26269332, 35063084]; MEN1 (BioGRID) [PMID 35850772]; MEPCE (BioGRID) [PMID 29845934]; METAP2 (BioGRID) [PMID 35271311]; MICB (IntAct/BioGRID) [PMID 30833792]; MRPL22 (BioGRID) [PMID 24981860]; MRPL45 (BioGRID) [PMID 33961781]; MRPL9 (BioGRID) [PMID 33961781]; MRPS7 (BioGRID) [PMID 33961781]; MRPS9 (BioGRID) [PMID 33961781]; MST1R (IntAct/BioGRID) [PMID 35384245]; MSX2 (BioGRID) [PMID 35356984]; MYC (BioGRID) [PMID 29467282, 35013218, 36424410]; MYCN (BioGRID) [PMID 35013218]; NDN (BioGRID) [PMID 32529326]; NOC3L (BioGRID) [PMID 33961781]; NPM1 (IntAct/BioGRID) [PMID 26496610, 35271311]; NR2C2 (BioGRID) [PMID 30463901]; NSD2 (BioGRID) [PMID 33961781]; OTUD6B (BioGRID) [PMID 36059274]; PA2G4 (BioGRID) [PMID 22863883]; PAFAH1B1 (BioGRID) [PMID 37689310]; PAK4 (IntAct) [PMID 29100370]; PINX1 (IntAct) [PMID 17353931]; PLEKHA4 (BioGRID) [PMID 31091453].
FAU interacts with PNO1 (BioGRID) [PMID 22863883]; PPAN (BioGRID) [PMID 33961781]; PPP1CC (BioGRID) [PMID 30344098]; PRPF3 (IntAct/BioGRID) [PMID 27173435]; PRPF4 (IntAct/BioGRID) [PMID 27173435]; PSME3 (BioGRID) [PMID 29934401]; PSPC1 (BioGRID) [PMID 35271311]; PTBP1 (BioGRID) [PMID 22863883]; PUM3 (BioGRID) [PMID 33961781]; PURB (BioGRID) [PMID 33961781]; PXN (BIND) [PMID 15163412]; PYM1 (BioGRID) [PMID 22863883]; RACK1 (IntAct/BioGRID) [PMID 25901680, 29143818, 35271311]; RARA (BioGRID) [PMID 26496610, 35271311]; RBM19 (BioGRID) [PMID 33961781]; RC3H1 (BioGRID) [PMID 26170170, 30209976, 34589082]; RC3H2 (BioGRID) [PMID 30209976]; RECQL4 (BioGRID) [PMID 29229926]; REST (BioGRID) [PMID 27976729]; RET (IntAct) [PMID 15677445]; RIOK1 (BioGRID) [PMID 35271311]; RNF113A (BioGRID) [PMID 35819319]; RNF43 (BioGRID) [PMID 35676246]; RPL10A (IntAct) [PMID 25901680, 29143818]; RPL10L (IntAct) [PMID 25901680, 29143818].
FAU interacts with RPL11 (IntAct/BioGRID) [PMID 25901680, 26344197, 29143818, 35271311]; RPL12 (BioGRID) [PMID 26344197]; RPL13 (IntAct/BioGRID) [PMID 22939629, 25901680, 26344197, 29143818]; RPL13A (IntAct) [PMID 25901680, 29143818]; RPL14 (IntAct) [PMID 25901680, 29143818]; RPL15 (IntAct) [PMID 25901680, 29143818]; RPL17 (IntAct) [PMID 25901680, 29143818]; RPL18 (IntAct/BioGRID) [PMID 22863883, 25901680, 29143818]; RPL18A (IntAct) [PMID 25901680, 29143818]; RPL19 (IntAct) [PMID 25901680, 29143818]; RPL21 (IntAct) [PMID 25901680, 29143818]; RPL22 (IntAct) [PMID 25901680, 29143818]; RPL23 (IntAct) [PMID 25901680, 29143818]; RPL23A (IntAct/BioGRID) [PMID 22939629, 25901680, 29143818]; RPL24 (IntAct) [PMID 25901680, 29143818]; RPL26 (IntAct) [PMID 25901680, 29143818]; RPL27 (IntAct) [PMID 25901680, 29143818]; RPL27A (IntAct/BioGRID) [PMID 22939629, 25901680, 29143818]; RPL28 (IntAct) [PMID 25901680, 29143818]; RPL29 (IntAct) [PMID 25901680, 29143818]; RPL3 (IntAct) [PMID 25901680, 29143818]; RPL30 (IntAct) [PMID 25901680, 29143818]; RPL31 (IntAct) [PMID 25901680, 29143818]; RPL32 (IntAct/BioGRID) [PMID 25901680, 27173435, 29143818]; RPL34 (IntAct) [PMID 25901680, 29143818].
FAU interacts with RPL35 (IntAct) [PMID 25901680, 29143818]; RPL35A (IntAct) [PMID 25901680, 29143818]; RPL36 (IntAct) [PMID 25901680, 29143818]; RPL36A (IntAct) [PMID 25901680, 29143818]; RPL37 (IntAct) [PMID 25901680, 29143818]; RPL37A (IntAct) [PMID 25901680, 29143818]; RPL38 (IntAct) [PMID 25901680, 29143818]; RPL39 (IntAct) [PMID 25901680, 29143818]; RPL4 (IntAct) [PMID 25901680, 29143818]; RPL41 (IntAct) [PMID 25901680, 29143818]; RPL5 (IntAct/BioGRID) [PMID 22939629, 25901680, 29143818, 35271311]; RPL6 (IntAct) [PMID 25901680, 29143818]; RPL7 (IntAct) [PMID 25901680, 29143818]; RPL7A (IntAct) [PMID 25901680, 29143818]; RPL8 (IntAct) [PMID 25901680, 29143818]; RPL9 (IntAct) [PMID 25901680, 29143818]; RPL9P7 (IntAct) [PMID 25901680, 29143818]; RPL9P8 (IntAct) [PMID 25901680, 29143818]; RPS10 (IntAct) [PMID 25901680, 29143818]; RPS11 (IntAct/BioGRID) [PMID 25901680, 29143818, 35271311]; RPS12 (IntAct/BioGRID) [PMID 26344197, 29143818]; RPS13 (IntAct/BioGRID) [PMID 22863883, 22939629, 25901680, 29143818]; RPS14 (IntAct) [PMID 25901680, 29143818]; RPS15 (IntAct/BioGRID) [PMID 25901680, 26344197, 29143818, 33961781]; RPS15A (IntAct/BioGRID) [PMID 22863883, 25901680, 26344197, 29143818].
FAU interacts with RPS16 (IntAct/BioGRID) [PMID 22863883, 22939629, 25901680, 26344197, 29143818, 35271311]; RPS17 (IntAct/BioGRID) [PMID 22863883, 22939629, 25901680, 29143818]; RPS18 (IntAct/BioGRID) [PMID 22863883, 25901680, 29143818]; RPS19 (IntAct/BioGRID) [PMID 22863883, 25901680, 29143818]; RPS2 (IntAct/BioGRID) [PMID 22939629, 25901680, 29143818]; RPS20 (IntAct/BioGRID) [PMID 22863883, 25901680, 29143818]; RPS21 (IntAct) [PMID 25901680, 29143818]; RPS23 (IntAct/BioGRID) [PMID 22863883, 22939629, 25901680, 29143818]; RPS24 (IntAct/BioGRID) [PMID 22863883, 25901680, 29143818]; RPS25 (IntAct/BioGRID) [PMID 22863883, 25901680, 26344197, 29143818]; RPS26 (IntAct/BioGRID) [PMID 22863883, 22939629, 25901680, 29143818]; RPS27 (IntAct/BioGRID) [PMID 22863883, 25901680, 29143818]; RPS27A (IntAct) [PMID 25901680, 29143818]; RPS27L (BioGRID) [PMID 22863883]; RPS28 (IntAct/BioGRID) [PMID 22863883, 25901680, 29143818]; RPS29 (IntAct/BioGRID) [PMID 22863883, 25901680, 29143818]; RPS3 (IntAct/BioGRID) [PMID 22863883, 25901680, 29143818, 30021884]; RPS3A (IntAct) [PMID 25901680, 29143818]; RPS4X (IntAct/BioGRID) [PMID 22863883, 25901680, 29143818]; RPS5 (IntAct) [PMID 25901680, 29143818]; RPS6 (IntAct/BioGRID) [PMID 22863883, 22939629, 25901680, 26344197, 29143818]; RPS7 (IntAct/BioGRID) [PMID 22863883, 25901680, 29143818]; RPS8 (IntAct) [PMID 25901680, 29143818]; RPS9 (IntAct/BioGRID) [PMID 22863883, 22939629, 25901680, 29143818]; RPSA (IntAct/BioGRID) [PMID 22863883, 25901680, 29143818].
FAU interacts with RPSA2 (BioGRID) [PMID 33961781]; RRP8 (BioGRID) [PMID 33961781]; RRS1 (BioGRID) [PMID 33961781]; SEC61B (BioGRID) [PMID 35271311]; SERBP1 (BioGRID) [PMID 26344197]; SLFN11 (BioGRID) [PMID 33536335]; SNRNP70 (BioGRID) [PMID 29802200]; SPTAN1 (BioGRID) [PMID 22863883]; SRP68 (BioGRID) [PMID 35271311]; SRP9 (BioGRID) [PMID 35271311]; SSB (BioGRID) [PMID 35271311]; SSRP1 (BioGRID) [PMID 35271311]; TAF1 (BIND) [PMID 12808131]; TAF7 (IntAct/BioGRID) [PMID 21988832]; TOP2A (BioGRID) [PMID 35271311]; TP53 (BioGRID) [PMID 23443559]; TPT1 (BioGRID) [PMID 35271311]; TRIM25 (BioGRID) [PMID 29117863]; TRIM33 (BioGRID) [PMID 36261009]; TRIM37 (BioGRID) [PMID 32908313]; TRIM67 (BioGRID) [PMID 36215168]; TSR1 (BioGRID) [PMID 22863883, 35271311]; UBA52 (IntAct) [PMID 25901680, 29143818]; UPF1 (BioGRID) [PMID 33961781]; VRK1 (BioGRID) [PMID 28927264].
FAU interacts with WWP1 (BioGRID) [PMID 35264565]; WWP2 (BioGRID) [PMID 31048545]; ZBTB2 (BioGRID) [PMID 33301849]; ZC3H18 (IntAct/BioGRID) [PMID 29298432]; ZCCHC3 (BioGRID) [PMID 33961781]; ZCRB1 (BioGRID) [PMID 33961781]; ZDHHC5 (IntAct) [PMID 31402609]; ZMYND11 (IntAct/BioGRID) [PMID 24981860]; ZRANB1 (BioGRID) [PMID 35944360].
FAU is in a complex with RACK1 (IntAct) [PMID 14681455, 25901680, 30075139]; RNA18S5 (IntAct) [PMID 14681455, 25901680, 30075139]; RPL10 (CORUM) [PMID 14681386]; RPL10A (CORUM) [PMID 14681386]; RPL11 (CORUM) [PMID 14681386]; RPL12 (CORUM) [PMID 14681386]; RPL13 (CORUM) [PMID 14681386]; RPL13A (CORUM) [PMID 14681386]; RPL14 (CORUM) [PMID 14681386]; RPL15 (CORUM) [PMID 14681386]; RPL17 (CORUM) [PMID 14681386]; RPL18 (CORUM) [PMID 14681386]; RPL18A (CORUM) [PMID 14681386]; RPL19 (CORUM) [PMID 14681386]; RPL21 (CORUM) [PMID 14681386]; RPL22 (CORUM) [PMID 14681386]; RPL23 (CORUM) [PMID 14681386]; RPL23A (CORUM) [PMID 14681386]; RPL24 (CORUM) [PMID 14681386]; RPL26 (CORUM) [PMID 14681386]; RPL27 (CORUM) [PMID 14681386]; RPL27A (CORUM) [PMID 14681386]; RPL28 (CORUM) [PMID 14681386]; RPL29 (CORUM) [PMID 14681386]; RPL3 (CORUM) [PMID 14681386].
FAU is in a complex with RPL30 (CORUM) [PMID 14681386]; RPL31 (CORUM) [PMID 14681386]; RPL32 (CORUM) [PMID 14681386]; RPL34 (CORUM) [PMID 14681386]; RPL35 (CORUM) [PMID 14681386]; RPL35A (CORUM) [PMID 14681386]; RPL36 (CORUM) [PMID 14681386]; RPL36A (CORUM) [PMID 14681386]; RPL37 (CORUM) [PMID 14681386]; RPL37A (CORUM) [PMID 14681386]; RPL38 (CORUM) [PMID 14681386]; RPL39 (CORUM) [PMID 14681386]; RPL4 (CORUM) [PMID 14681386]; RPL41 (CORUM) [PMID 14681386]; RPL5 (CORUM) [PMID 14681386]; RPL6 (CORUM) [PMID 14681386]; RPL7 (CORUM) [PMID 14681386]; RPL7A (CORUM) [PMID 14681386]; RPL8 (CORUM) [PMID 14681386]; RPL9 (CORUM) [PMID 14681386]; RPL9P7 (CORUM) [PMID 14681386]; RPL9P8 (CORUM) [PMID 14681386]; RPLP0 (CORUM) [PMID 14681386]; RPLP1 (CORUM) [PMID 14681386]; RPLP2 (CORUM) [PMID 14681386].
FAU is in a complex with RPS10 (IntAct/CORUM) [PMID 14681386, 14681455, 15883184, 25901680, 30075139]; RPS11 (IntAct/CORUM) [PMID 14681386, 14681455, 15883184, 25901680, 30075139]; RPS12 (IntAct/CORUM) [PMID 14681386, 14681455, 15883184, 25901680, 30075139]; RPS13 (IntAct/CORUM) [PMID 14681386, 14681455, 15883184, 25901680, 30075139]; RPS14 (IntAct/CORUM) [PMID 14681386, 14681455, 15883184, 25901680, 30075139]; RPS15 (IntAct/CORUM) [PMID 14681386, 14681455, 15883184, 25901680, 30075139]; RPS15A (IntAct/CORUM) [PMID 14681386, 14681455, 15883184, 25901680, 30075139]; RPS16 (IntAct/CORUM) [PMID 14681386, 14681455, 15883184, 25901680, 30075139]; RPS17 (IntAct/CORUM) [PMID 14681386, 14681455, 15883184, 25901680, 30075139]; RPS18 (IntAct/CORUM) [PMID 14681386, 14681455, 15883184, 25901680, 30075139]; RPS19 (IntAct/CORUM) [PMID 14681386, 14681455, 15883184, 25901680, 30075139]; RPS2 (IntAct/CORUM) [PMID 14681386, 14681455, 15883184, 25901680, 30075139]; RPS20 (IntAct/CORUM) [PMID 14681386, 14681455, 15883184, 25901680, 30075139]; RPS21 (IntAct/CORUM) [PMID 14681386, 14681455, 15883184, 25901680, 30075139]; RPS23 (IntAct/CORUM) [PMID 14681386, 14681455, 15883184, 25901680, 30075139]; RPS24 (IntAct/CORUM) [PMID 14681386, 14681455, 15883184, 25901680, 30075139]; RPS25 (IntAct/CORUM) [PMID 14681386, 14681455, 15883184, 25901680, 30075139]; RPS26 (IntAct/CORUM) [PMID 14681386, 14681455, 15883184, 25901680, 30075139]; RPS27 (CORUM) [PMID 14681386]; RPS27A (IntAct/CORUM) [PMID 14681386, 14681455, 15883184, 25901680, 30075139]; RPS28 (IntAct/CORUM) [PMID 14681386, 14681455, 15883184, 25901680, 30075139]; RPS29 (IntAct/CORUM) [PMID 14681386, 14681455, 15883184, 25901680, 30075139]; RPS3 (IntAct/CORUM) [PMID 14681386, 14681455, 15883184, 25901680, 30075139]; RPS3A (IntAct/CORUM) [PMID 14681386, 14681455, 15883184, 25901680, 30075139]; RPS4X (CORUM) [PMID 14681386, 15883184].
FAU is in a complex with RPS4Y1 (CORUM) [PMID 14681386]; RPS5 (IntAct/CORUM) [PMID 14681386, 14681455, 15883184, 25901680, 30075139]; RPS6 (IntAct/CORUM) [PMID 14681386, 14681455, 15883184, 25901680, 30075139]; RPS7 (IntAct/CORUM) [PMID 14681386, 14681455, 15883184, 25901680, 30075139]; RPS8 (IntAct/CORUM) [PMID 14681386, 14681455, 15883184, 25901680, 30075139]; RPS9 (IntAct/CORUM) [PMID 14681386, 14681455, 15883184, 25901680, 30075139]; RPSA (IntAct/CORUM) [PMID 14681386, 14681455, 15883184, 25901680, 30075139]; UBA52 (CORUM) [PMID 14681386].